Organism: Homo sapiens
Source: GTRD 20.06 (part 5 of 9)
Method: at least one ChIP-seq meta-cluster of the factor in the promoter, -1000 to +100 bp from the transcription start site

Bound genes, continued:
MIR3972, ENSG00000254314, STARD3, AL109811.4, PRKAR1B-AS1, ITGB2, BRWD1, UGGT1, ADGRA2, CASQ1, VPS33A, DNPH1, RNU4-77P, AC004801.5, GALNT9, SPP1, OPA1, TMEM100, BAG5, LINC02236, FAM86FP, ENSG00000276116, EMILIN2, DCBLD1, TNFRSF25,
WFDC9, ITGA9-AS1, KDM3B, ETFDH, TSLIG2, ZRANB3, TTC4, THSD7A, PSME2, MGAM2, LINC02897, ZNF559, KYAT1, NPAT, TRIM62, HERC1, ENSG00000267121, MYG1, TPRKB, TMEM198B, KPNB1-DT, ENSG00000272853, NKAP, DGCR2, AC003965.2,
ENSG00000271853, SNORD34, FOXO3, PPP1R36, C5orf63, SF3A2P1, IVNS1ABP, ENSG00000270807, AC005381.1, AC022182.2, LOC124904039, PLPP3, LPP, DIXDC1, PPP1R3C, GTF2A1, GNAZ, SOS2, FICD, ENSG00000259522, CHRNB4, ENSG00000272693, PTGER4, RNU6-200P, CIBAR2,
LINC03033, ZNF503-AS2, REEP1, ENSG00000261303, PMF1, WNT9B, MED23, FBXO40, ENSG00000257407, ENSG00000257512, TSR2, RNU6-2, ACTR2, CEP57L1, ENSG00000272884, GAL3ST3, COX6A1P4, RPL36, TNRC6C, OPLAH, NOC2L, ENSG00000280310, PARP15, WDR82, KRTCAP2,
C2CD2L, AC113192.3, STAC2, RBMS2, ENSG00000216676, RNU6-709P, POLR3A, LOC124904137, AC080011.1, UBXN10, FLNA, IGHVII-65-1, LECT2, ENSG00000226783, DNAJC10, SLC17A8, ENSG00000259712, HKDC1, PURA, LOC105379030, ENSG00000183663, PIK3AP1, MICOS10-DT, PDGFA, ZNF783,
ETFBKMT, CFAP68, HCG4P8, GFM1, SPRED1, AGPAT4, AC009126.1, ADAMTS7P4, ENSG00000248587, ZNF341-AS1, NEMP2, ZC3H6, MMAB, AC093249.2, BET1L, NDFIP1, RAB15, ENSG00000258881, CKAP2-DT, ITGA5, LONP1, BMPR1B, URGCP-MRPS24, GDPD2, MAPK13,
RB1CC1, UBXN2A, ENSG00000214826, AC008738.5, ENSG00000275468, MED17, TUT7, IGF2BP2-AS1, RAD21, ENSG00000276496, SNTB2, GBX1, MIR320A, TRAM2, ENSG00000236580, LOC124900370, TEDC1, GPSM2, OXA1L, PEX12, NDUFC1, PLB1, RBMX, RN7SL62P, SORCS3,
ENSG00000231793, ENSG00000176659, INTS8, CIBAR1-DT, ATXN2L, TRIM7, ARX, SCFD2, SNRPCP11, PTGES2-DT, ERI2, RAB5IF, AL365436.2, ZNF410, RN7SL713P, MDC1, MLXIP, PSMB6, ENSG00000215156, ACTR5, AP001021.2, SIPA1L2, AL355482.1, MAVS, ABCC10,
ENSG00000271474, SMPD3, FAM227A, MTND6P17, ENSG00000227352, CLCNKB, SMG1P1, ENSG00000214145, CXCL16, ALKBH1, SAC3D1, PEX1, HENMT1, RPS8P9, RPL7AP70, AC104640.1, GLUD1P3, AC091059.1, GGT1, INAFM1, MIR607, LINC03051, OTUB1, ROR1, ENSG00000187534,
LOC124906144, IL23A, GCOM1, TENT2, MMD, NEFM, NRAS, LIMS2, ENSG00000224366, AL118522.1, UBE2G2, PHLPP2, MHENCR, APBA1, AC015878.2, LOC105370921, ENSG00000270443, RRP8, ENSG00000257012, ENSG00000250860, FBXL18, CCDC92, MIR370, RBBP9, INO80D,
LINC01703, ENSG00000242244, OSBPL8, PICSAR, XRCC1, POPDC1-AS1, MRPL28, DNAL1, GPSM3, ENSG00000267146, CYBC1, ENSG00000227799, TCTN3, GPHRB, PARP1, ALDH3A2, MAPKAPK5, AC005540.1, OGG1, B4GALNT2, AGFG1, TTPA, IFI27L2, ENSG00000283625, ENSG00000258620,
HSD11B1, ALDH9A1, RPS25, AC005837.4, LINC01779, MGC12916, SRRT, CRTAP, AC117383.1, AC006159.1, ENSG00000257883, SLC12A5, BICRA, CMKLR2, ELK3, ENSG00000257953, SYT9, CDK9, RAG2, AKAP12, AC012150.1, DLX6, AC025187.1, P4HA3, ZNF324,
SNCG, SCGB2A1, CD1D, CREB5, MASP1, ENSG00000283101, AC018926.2, NQO2, NACA2, PNCK, NADK, CDS1, ARSJ, PHKA2, S100A11, ECHDC1, PHLDB2, AC108134.2, EFTUD2, SNTG1, SULT4A1, ALKBH4, VPS33B, MIR1827, RN7SKP276,
G6PD, PTBP3, PRR5-ARHGAP8, FASTKD1, SDF2L1, FASN, ENSG00000257951, SERTAD1, CELF6, ARL4A, SHC2, P3H2-AS1, RGS5, POLDIP3, RN7SL443P, HEMK1, CA2, ENTPD8, TKT, EAF2, ACTL6A, GPC2, AC025031.4, EMC1-AS1, LEMD2,
USP45, VPS53, MIR4665, SNX10, RNASEH1, AC016405.1, PALM2, SEC14L1, MORF4L2, ENSG00000260018, ENSG00000273658, JUND, WDR12, SCYL1, TALDO1, AC018755.4, EGFLAM-AS5, LBH, GEMIN8, TRMT13, CHGB, LINC01558, ENSG00000228956, LINC00671, LINC02965,
PSPH, SAMD15, ENSG00000219891, SBF2, ARHGEF17, PPP1R14A, ENSG00000184414, EHD4, MAPKBP1, RNVU1-2, GCDH, CAB39, ENSG00000239408, ENSG00000258465, TMEM220, ENSG00000279036, MIF, MRPL57P8, MPPED2, ENSG00000243766, COL25A1-DT, FAM228B, LELP1, HEATR6, ANXA6,
HTR7P1, COP1P1, SUGCT-AS1, DYNLL2-DT, HOOK1, LINC03019, RHOV, GHET1, ENSG00000237206, GMNC, ENSG00000258571, FPR2, WBP2NL, AQP11, STXBP5L, MIR181B2, ENSG00000229907, FCHSD2, MRPL43, DLGAP1-AS6, ENSG00000279322, DCUN1D3, ENSG00000241526, DDN-AS1, CSPG5,
MCUB, KCNE3, DHX35, DUOXA1, ENSG00000218980, AMIGO1, LINC02028, DDX43P3, AL450469.1, AC008883.2, ENSG00000223508, SLC68A1, HMOX2, NDUFAF6, SEMA5B, LINC00620, ALAD, RNU6-386P, LINC00466, RPS2P30, CYP2C18, ENSG00000229831, RASGEF1A, USP49, LINC01342,
RGS20, PNMA2, PPFIBP1, AJUBA, ZNF551, MRPL4, ENSG00000267740, ENSG00000224167, LINC01356, CYTH2, TMEM191C, ENSG00000248873, RASSF4, ENSG00000270614, AC006026.3, VAMP4, CRYBA2, GCN1, RNU6-800P, EPHA5, KLF1, MPC2, SOX18, RNF139, NPHS1,
SLC2A8, RPL27P10, CSK, MRPS25, ALG1, MDH1B, HCG9, LOC100419668, RNU6-574P, ENSG00000152926, FZD4, LARS1, TEKTIP1, ENSG00000248577, RN7SL814P, TFIP11, SNHG29, AC087289.2, RSPH1, SERINC3, KANK1, DPYSL2, ENSG00000273299, BMPR1A, MCFD2,
LAPTM4A, NEURL2, KRT8P47, IQCH, TMEM138, UBA5, HGF, LCOR, TTK, PCM1, ENSG00000278013, HSDL1, EIF2AK2, ALOX15, PLIN3, TMEM121, ENSG00000234690, PHF8, STAT4, CCDC7, WDR27, SMAD2, MPHOSPH10, LINC01290, ENSG00000221990,
MMRN2, OR7E145P, RNU6-160P, AC091133.3, PPP3CB, ENSG00000258038, ENSG00000187172, ENSG00000268061, CMTM7, SCAMP5, MTFR1L, C8orf34-AS1, PMS1, ANPEP, DYRK3-AS1, TLL2, ING1, ASB7, MIR6781, ENSG00000272647, ERI1, ZNF677, ARF4, RGS3, NRIP3-DT,
ST6GALNAC2P1, BEX4, LINC01391, RNU1-72P, FOXI3, RAI14, FRMD7, SERPINB6, AC060765.1, LRRC40, ENSG00000280155, DYNLT1, DCLK2, SLC22A23, MEMO1P4, ENSG00000243388, PDK3, CTSA, GABRB1, DONSON, COG1, CPT2, ARHGAP44, LINC01215, GLB1L2,
RNF121, CDK1, SPTLC2, ENSG00000225216, RNU6-1073P, CRPPA-AS1, DTD1, DARS1-AS1, SDF2, KLK2, SNAI3-AS1, RNU1-5P, LOC124900637, TRUB1, ENSG00000253186, SREK1IP1, BRSK2, MIR548AL, RBM12B-DT, ENSG00000258989, ZNF160, STAU1, DRC12, MKNK2, LINC01353,
ATP6V1B2, ENSG00000273046, PLPPR3, ENSG00000186854, OTOA, SIN3A, ENSG00000273167, CNPY2, LOC124902964, TRBV24-1, DIP2B, PPARGC1A, ZFP36, C2orf15, HLA-F, ENSG00000251523, GDE1, SYS1-DBNDD2, AC005828.4, TRIM16L, RPL35, CARS2, SLC12A5-AS1, ENSG00000248161, C16orf86,
ENSG00000249986, ZNF48, ENSG00000250966, EMC7, ENSG00000265907, TPRA1, MIR4265, UNC93A, RAB31, AL139142.1, TRAJ55, SLC25A27, TBC1D21, ATXN10, LRRC32, ENSG00000236017, TMEM253, SPTAN1, SNORD33, NMNAT1, ENSG00000216687, NOTCH3, ENSG00000257094, ENSG00000231840, ENSG00000280082,
RBM12, LOC102724087, MIR4287, ZC2HC1C, ERVMER34-1, KLHL10, CYP2R1, RPL5P3, ENSG00000237380, MIR4765, GRID1, FAM221B, KCNMB4, MT-TD, STXBP5-AS1, ZSCAN31, ISY1-RAB43, LOC124902940, SLC46A1, ACYP1, SART1, CACNA1E, ENSG00000227141, ENSG00000231516, TMEM169,
MYL6B-AS1, ENSG00000267582, EPCIP-AS1, PIGBOS1, PABPC4L, SMAD1, HOOK2, ENSG00000259692, LINC02160, COA8, KDM7A-DT, DCAF5, RAD54L, AC015813.4, ZNF770, PKMYT1, ACER2, HLF, LOC102723701, ENSG00000264860, UCK1, SFRP4, IHO1, RPL29, NT5C3B,
PPP4R4, HIVEP2, PNISR, ENSG00000254380, PRPF4, CHDH, LYAR, ENSG00000257488, SCRIB, ENSG00000279063, IL12RB2, ZNF526, PRSS27, LINC00881, ZNF684, TJP3, SPTY2D1, RCOR2, TTLL6, ENSG00000218725, AC092807.3, VPS37B, CNPY3, B3GNTL1P1, TNS3,
ATF6, ZNF341, PCNX2, ENSG00000224713, MARCHF8, CHGA, LINC01448, SHPK, BRD4, CATIP, NMNAT3, RBBP4, WDR83, AC105271.1, GABARAPL1, ENSG00000260908, CCDC6, ZNF821, TH2LCRR, RN7SL38P, HGS, UQCRBP2, LINC02891, COX19, BPIFA4P,
CGNL1, AC012456.2, PPP5D1P, FH, ENSG00000277108, PRSS46P, ITGB6, UBQLN1, ABR, FNTA, TRIP11, LOC100130612, DDIAS, ZBED5-AS1, AC091179.1, ENSG00000233674, PDCD6, LOC101927040, RN7SL14P, PHF10, LINC01144, TBCK, NOS3, CELF4, AF064860.2,
AC006482.1, CTPS2, ANKRD45, ZNF394, BSN-DT, ENSG00000180867, SUDS3, SCRT2, PER3, COL1A2, AC107294.1, HINFP, ENSG00000267751, CEP78, CDH1, CPSF2, HELZ, INPP5F, RPA2, UQCC1, GLB1L3, LOC400622, SCN4B, SKIC2, MIR4252,
TGOLN2, POLR2H, ENSG00000234819, MSC, ENSG00000277764, ENSG00000232610, SLC6A5, OR7E136P, FBXO48, NSMF, PTAR1, CHI3L2, ENSG00000279061, AC083801.2, ZAR1, EPHB3, MDM4, HAND2-AS1, EEFSEC, RAPGEF1, FBXW5, LOC390251, ZNF90, DNAJC27, ENSG00000259725,
NTMT2, STEAP3, AL773545.1, MCUR1, SOD1, LRP5, ADCY9, PMPCB, MED16, ASS1P9, AC002128.2, GTPBP3, AC012358.1, MIR6086, METTL23, UTP23, RNA5SP160, IGFL2, CT62, SLC2A6, SAPCD2, ENSG00000237276, MIR4674, SIPA1L1-AS1, KLF15,
TEP1, ENSG00000265342, RABGGTB, ANKS3, ENSG00000145075, MSRB1, AC087623.2, FHL3, PPP1R3D, AC096543.1, ZZEF1, ENSG00000260000, MTG1, MARCHF2, METTL15, THAP9-AS1, CCDC162P, INTS15, LY6E, IL17REL, ZNF26, AC008655.2, SLC29A1, ENSG00000267773, ENSG00000237180,
KCNH2, POLA1, RPS6, AL137060.3, ETV4, RNU6-600P, TRIM36, MIR6788, SLC12A2-DT, LOC100419046, ENSG00000258256, MTREX, BZW1-AS1, ENSG00000106540, ENSG00000238123, AQP3, ENSG00000272741, TFF3, ASNS, VPS29, ENSG00000261832, ROBO3, IQSEC2, CHRM3, AP005432.2,
PTPRM, RORA, MT-CO2, SDCBP2-AS1, SPPL2A, LINC00310, ENSG00000259742, RHOT1P1, AC027288.1, RTKN2, SBF1, GOLIM4, ENSG00000272801, ENSG00000259685, FOXL2NB, AC039056.1, RBM7, ENSG00000249844, LINC02248, PDXDC2P, MRPL11, ENSG00000259691, ENSG00000223475, RFXAP, ATP5F1B,
B4GAT1, E2F5, PTCSC2, MTA1, PDP2, SYT10, ST13, MIR633, HERPUD2-AS1, ENSG00000213999, DYNC1I1, ENSG00000236473, KLHDC9, AL031600.2, ENSG00000267446, ENSG00000256500, CERCAM, MLKL, PRMT3, RN7SL740P, PPP1R18, AC008764.7, APOBEC3D, PTPN4, ZPR1,
ENSG00000234062, PRR13, FRG1JP, LRFN5, PIANP, HIPK3, ENSG00000258704, ENSG00000231222, TCEAL7, SSPN-AS1, LRRC8C-DT, RPL7AP26, AC004233.1, RNY3P11, LINC00554, MIR548H1, PLAUR, GATM, FBRS, RGS19, SIGLEC17P, MIR2113HG, FERMT1, MYL6B, LOC105372710,
SUCLG1, C3orf49, FSCN3, DPY19L4, SLC1A2, ENSG00000253720, ENSG00000257720, RPGRIP1, AC140725.1, CFAP100-DT, ECI2, ENSG00000217566, ENSG00000258125, FUZ, OXSM, RPL21P5, CACNA2D4, ENSG00000217372, LLPH, MIR1264, HMBOX1, LOC105371083, CEP83-DT, ENSG00000230024, LINC01111,
ENSG00000225935, SLC25A11, IREB2, SPATS2L, ASL, ENSG00000218772, ENSG00000230415, NKIRAS1, UQCC4, ENSG00000245750, PLEKHG4, IGLVV-66, LOC124900339, S100A4, ENSG00000120709, ENSG00000227304, PDE4A, TOX2, TRAF3IP2-AS1, SH3D19, AL008635.1, USP34-DT, ORC6, LINC02912, MSRA,
CMTM2, OLA1, ZKSCAN4, AC135050.5, CERKL, RIC8B, ARRB2, MT1P3, MIR99AHG, COL8A2, XRCC6, SERPINF1, GORAB-AS1, CPLANE1, PRANCR, ENSG00000250202, ENSG00000257830, RXRB, CRLF3, MAPK8, BUB3, TFG, RAB5C, SND1, NDUFB11,
NDUFA12, ENSG00000251298, HOXA9, UBE3D, LMNTD2, BLOC1S3, TMEM232, ADAMTSL4, SHISA9, ENSG00000280560, SNORD3J, COPB2-DT, ITGA3, IL17RD, PTPN2, CCR7, RN7SL843P, SDF4, GPR137B, CD2AP, BDP1, CLDND1-AS1, GNA11, ZNF513, CASP4,
GALNT18, FBXO45, CCNK, ENSG00000267333, ENSG00000230323, NTHL1, PMEPA1, TMEM217, NAV2, LRRC4B, NCAPD3, RNU2-17P, ENSG00000146521, EFNA4-EFNA3, AC004691.1, DUSP7, CD2BP2, PSME4, PDZD8, MFSD1, AC002470.1, DAB2, ACSL1, ENSG00000260688, ENSG00000231626,
AL023881.1, DOP1B, SLC27A1, ENSG00000279369, RPL10P12, TRADD, COX7CP4, AC123912.1, ENSG00000267797, AC010205.1, SNORD114-31, EGLN3, ENSG00000280158, PCGF5, CAPN8, LINC01409, ENSG00000246203, TICRR, ENSG00000263620, IMPG1, ENSG00000236658, CENATAC, ENSG00000234477, NANP, AC104662.2,
DCLRE1B, ENSG00000177337, TRGV2, PHIP, RNU5A-7P, ENSG00000236261, AC084018.2, ENSG00000279663, ENSG00000230821, KRT18P13, SMIM7, RNA5SP287, ENSG00000251322, HAPSTR2, OTX2-AS1, AC120114.2, SLC18A2-AS1, SLC39A11, RAP1A, TBC1D1, UBE2M, CPEB4, ICAM3, LOC105371899, ARMC9,
PLEKHG5, ENSG00000253181, RBCK1, CLNS1A, PCK2, ALDH3B1, ELOVL1, MAFA, PSCA, SRPRB, NEDD9, TLNRD1, SH3PXD2A-AS1, MRPL16, OSTF1, AC026124.2, UBE2U, CCDC9B, PFN2, ENSG00000224361, ENSG00000229747, TEKT3, LOC388282, SLC25A40, MET,
VASH1, SEZ6, AL133372.2, LOC105375070, TAB2-AS1, FOXK2, MYCBP, ENSG00000225138, LINC01273, CREBL2, AC068389.2, Z97200.1, RELCH, MTND5P20, LRRN1, CCL28, PIK3IP1, AC144450.1, LOC100422497, RSBN1, PI4KB, RNU6-11P, MCRS1, RSRP1, ENSG00000225478,
BIRC2, DCTPP1, STMN4, LOC105375814, C6orf47, ENSG00000259353, ENSG00000261575, ENSG00000259838, HSPB2-C11orf52, HOXC9, ENSG00000233588, CXCL8, VPS25, ENSG00000236816, ANXA1, H2AC7, ATP6V1E1, F11, ENSG00000250692, GRHL3, NCKAP1L, ENSG00000182814, GAS1, AC078929.1, PAOX,
TBX5, FHL1P1, ENSG00000272172, PRKAA1, PCBP1-AS1, ENSG00000273345, RUSC1-AS1, COQ9, P2RY1, ENSG00000230910, AC022447.2, CROCCP2, ENSG00000263020, TSPAN17, AC010463.2, FLJ13224, ANP32B, ENSG00000257800, RN7SL233P, COA4, RNA5SP328, SLFN12L, CD226, TSPAN18, MIR548O2,
SLC25A17, TSPAN14, ENSG00000273257, MIR3681, KNDC1, MZF1, RNU6-283P, TMEM39A, MARCHF5, TBC1D8-AS1, ENSG00000223825, LSM6, MSX1, SIT1, SPHK1, AC010761.5, ZC3H11A, APOO, PI3, ENSG00000279161, PRKCA, FMC1, SCAF11, AC018809.2, LOC101927511,
MOB4, ENSG00000254842, KCTD13, RAD51AP1, ATP1B2, SNX4, ENSG00000247993, INTS14, GAS2L3, COX7A2L, ENSG00000251235, DNAJC16, ENSG00000215296, ZNF652, KLHL28, ENSG00000253481, ENSG00000250129, ASCC3, VPS26C, ENSG00000230658, MIR6780A, RASSF1-AS1, AP003071.4, SLC26A6, ENSG00000270604,
JAK2, LINC02833, SEMA6B, OGFOD2, ENSG00000224988, ENSG00000279140, AC092279.1, TVP23A, RHOG, AC118754.2, NIFKP9, ESR2, PPM1G, GEM, NCAPG, ENSG00000235674, DGKA, RN7SL869P, AP000892.1, ENSG00000249141, ADAT2, JHY, RDH12, IFITM2, RNH1,
RPS29P6, IWS1, FAHD2B, ZNF236, MACO1, ABHD18, SAA2-SAA4, ARHGAP45, PDE7B-AS1, TRIM45, UBR5, U62317.3, OR5AN1, ARHGAP8, RN7SKP207, ENSG00000279689, FOXA3, ENSG00000279879, RPL26P13, AC110769.2, STYX, LOC124902727, ACHE, LMBRD2, PGM2L1,
ENSG00000249494, CHCHD4, UBE2S, ENSG00000274020, DDR1, TAF5, CD40, ATAD1, KRT18P45, DCHS2, ENSG00000236555, PPP1R12B, HECTD4, CTHRC1, ENSG00000218027, CREB1, NUFIP1, ZIC1, TSNARE1, RAE1, ENSG00000255230, ZDHHC9, KRABD3, DNAJC24, COIL,
CCT2, RPL7P37, CDK8P1, ENSG00000228174, ENSG00000258611, SPAG8, CCNT1, TCEA3, ENSG00000248121, ENSG00000240052, HAPLN4, SUPT6H, SMO, LINC01487, MZT2A, ENSG00000255909, KRTAP17-1, ATF7IP, MYZAP, AC007663.3, SNRPA1, GLTP, TPRN, ZNF93, ENSG00000249572,
CD6, KATNAL1, SYNC, LINC01115, FBXL19-AS1, ACSM4, EIF3G, AC098614.1, CNDP2, TFCP2, ENSG00000258813, PDPN, LOC105374328, ITLN1, ENSG00000239969, AL359397.1, PGS1, IKBKG, PPIE, ENSG00000231770, GTF3C2, ATM, MAST4, ARFIP1, ANAPC4,
ENSG00000203497, ENSG00000224043, TUBA3FP, TMIGD3, ENTPD7, RPL13AP27, CIC, ENSG00000275645, ENSG00000251458, MTCO3P12, LINC02268, MRPS16P3, LOC124904795, LINC02899, AC080078.1, ANK3, AJ009632.2, ENSG00000281769, AMPH, GUCD1, ENSG00000273571, HSF4, CKAP2L, ZKSCAN2, MAGI2,
CDC20-DT, RNU5F-2P, ABAT, SLC24A1, LINC01694, FUT9, ENSG00000279455, PROCR, ENSG00000219993, PHAX, OAS3, CAPN12, CCND2-AS1, AC012360.2, ZC3HAV1L, AC023908.1, POM121, CABP7, ELP2, ENSG00000273189, VPS26B, LOC124905012, MIRLET7D, LENG8-AS1, PFKFB3-AS1,
BIN3, NGFR, FBXO43, ENSG00000272772, DRG2, SH2D5, CRYBG3, APC, SYNGR2, GLRX5P3, LINC01998, KRT6A, MTHFD2, OGFR, NYAP1, ZMYND11, AC116036.2, TPGS1, WDR59, AC026583.1, RPL18P4, ENSG00000255136, OLFM2, ENSG00000235616, ENSG00000279430,
CTR9, FGL2, AL009181.1, ENSG00000237008, CPEB1-AS1, ACTBP12, CCDC106, AKAP5, KIAA0586, SCUBE1, AL627171.1, CERS2, ANAPC15, SLC22A31, DCC, RALA, ENSG00000226803, MTRR, ENSG00000260123, EVA1C, KCNJ10, HOMER3, GRK1, SLC32A1, NUP93,
HELQ, ENSG00000225333, SNORA28, RBM4B, INTS6P1, NRDE2, CCNI, STK39, DNAJC8, PFN4, ENSG00000229944, MTCL1, CRTC1, ENSG00000280161, LOC124909496, ENSG00000235594, UBQLN4, DGLUCY, KCNK13, KCNJ2, COXFA4L3, ENSG00000279069, QSER1, ENSG00000223039, ENSG00000271119,
CTSD, ENSG00000247381, ENSG00000259687, L3MBTL4, RAPGEF4-AS1, AC007601.2, ENSG00000235289, LINC01513, TARDBPP2, MT-ND2, MFSD8, LINC01436, PRDM13, NAV2-AS3, ENSG00000215023, TMEM70, NUP160, B4GALT7, ENSG00000217862, TMCO2, ENSG00000229365, PTTG1IP, LINC03065, NFKBIL1, LOC101927609,
AC113331.1, SLC35G1, AC100791.3, ENSG00000255508, SKIL, CACNA2D3, HSPD1, LMF2, PDYN-AS1, MRPL20, H2BC27P, ENSG00000267322, SLC25A36, ZNF229, PSMA3-AS1, ENSG00000220734, ENSG00000235672, AC120024.1, BNIP3, MUCL3, LINC02762, RPL31P4, BMP8A, AL020996.1, ENSG00000273398,
ENSG00000256164, MIR7851, ELF2, ENSG00000277757, NOP58, DMAC2, ENSG00000229840, AL138831.2, SLC25A6, FBXL16, EVC, SYN3, C5orf47, ADCK1, DNAAF3, NFYC, AC008760.2, KIF13B, AC233701.1, EMSY, RPL36A-HNRNPH2, RTCA, NADK2, APBB1IP, LINC01699,
EEF1D, ENSG00000231643, DTNA, CISD1, GJC1, RNU6-19P, TLE3, ENSG00000187695, AL358334.1, ANKRD13B, MYBBP1A, RPL4, GRM4, APAF1, ENSG00000279979, CFLAR, ENSG00000139323, DHX29, LOC100533677, OR7E91P, ENSG00000249266, HEIH, LOC105371773, SPATA1, AC093503.2,
AF241728.1, OR8G1, Z82244.2, ST7-AS2, PLEKHA5, SYPL2, ENSG00000236617, FRAT1, TMEM26, MAP3K3, RNF103, SLC1A3, RNU7-134P, GCNT7, TEKT1, ENSG00000250038, BRME1, PDGFA-DT, RFC4, STRA6, TRMT9B, RAB3D, RN7SL60P, PNPT1, NFXL1,
CD99, HDAC5, COPZ2, CAMTA2, ZFAND1, UTP25, RDH13, OR7E158P, TESC, RNU6-1084P, ACBD7, NSUN5P1, AL691515.2, RNU6-58P, CBARP, PRSS57, ZNF761, COL26A1, LINC02241, NNT, ENSG00000250316, MGAT1, ENSG00000250705, SRSF9, NANOG,
CCDC38, MPND, MYCNOS, ENSG00000240875, ELF4, MRPL10, MUC19, AC044849.1, ENSG00000280187, STPG1, TMCC3, ENSG00000257687, AL449266.1, NSMCE2, VKORC1L1, ENSG00000215447, TLCD3A, ENSG00000260643, IFI35, RN7SL346P, RN7SKP171, TESK2, ASF1A, NXNL2, TAF4,
TXNL4B, PGAP3, LOC100420540, ANKS6, POTEA, DHRS7, GTPBP8, UCP3, AC137590.2, CHKB-DT, TMEM168, DDX55, COX5A, MPHOSPH10P1, FXR2, ENSG00000260350, STARD4, HNRNPLP1, ENSG00000228804, VPS13D, ENSG00000203441, TEX41, COG8, GPR68, PRXL2B,
CYP20A1, ENSG00000148362, ENSG00000270705, INPP4B, PICALM, SMG8, AL161421.1, CABCOCO1, TRAJ53, PACSIN2, FBXO46, NR1D2, RNF11, MISFA, SYT7, MCRIP1, RPL29P1, AL158151.3, IRAK4, LINC00607, STRIT1, RIMS1, ENSG00000255254, NICOL1, GALNT11,
POU3F4, ZNF467, ENSG00000136315, ZDHHC14, AP1S2, GFOD1, PLD1, BLOC1S6, ZXDC, ACVR1, AP001267.4, FGF5, RN7SKP107, ACSM3, BZW2, AFF1, MIR210, SBNO1, PDHX, AKR1C3, ENSG00000277129, TDRD6-AS1, RN7SL577P, LRRC34P2, SNORD115-6,
TANGO6, AL031716.1, CCDC73, GPS1, AC113391.2, AGGF1P8, LINC02990, BPNT1, SAXO5, ENSG00000255409, ARHGEF15, LINC00562, SCG5, SFT2D3, ENSG00000271099, AC003992.1, VPS52, AC090115.1, BLACE, ENSG00000239911, RPS27AP19, URB2, TMEM116, FNDC1-AS1, TBC1D15,
AL513324.1, CLTA, LINC01562, ENSG00000261727, AKR7L, MIR6509, SNX14, KCNAB1-AS2, RPS3AP3, HACL1, RBM8A, ENSG00000270849, WDR37, AC010883.1, MAPK7, ENSG00000277973, AL096677.2, C5orf58, AL138995.1, TMEM145, ADPGK, CFAP46, TMC4, TMEM263, LAMTOR3,
SMIM29, AC093620.1, PPIG, ENSG00000279744, PLCB2, PAEP, ENSG00000260664, RNA5SP446, LOC105377858, CAMK2N1, PSMA8, DNAH8, MAP4K4, LINC00454, AHI1, ANKRD11-AS2, LLGL2, HOXC5, MED15P5, SNHG8, MELTF-AS1, TRA2A, LOC100420569, MRC2, ENSG00000258440,
RAF1, ADAM15, AF015720.1, ENSG00000269896, GABPB2, RNU6-204P, UBTF, ENSG00000260345, EPS8L2, ENSG00000278905, TMEM38A, AC069061.2, SQLE, BAIAP3, ENSG00000272815, TRAF5, ENSG00000229988, RNU5B-1, PCDHGB1, OOSP2, ENSG00000261553, B3GALNT2, AL022313.4, EIF4G2, ENSG00000250322,
ACACA, PITX3, TNIP3, SLC44A1, TPP2, PUM2, MAPK15, MIR548D1, TBL2, PSMA3, MACROH2A1, NACAD, DEPTOR, ZNF692-DT, ZNF101, PGF, IRF6, ENSG00000279539, ENSG00000234925, SLC48A1, NFYB, SNAI2, DDX56, LOC100420514, PRKACB,
TDRP, AC010595.1, C10orf95-AS1, C19orf67, EMBP1, FABP5P5, HOTAIR, AC020978.5, TNFRSF11A, H2AC2P, ENSG00000239332, CPSF3, RABGAP1L, OR14I1, HDHD5, TOLLIP-DT, ENSG00000244676, RBM15-AS1, SOCS3-DT, CASP7, ENSG00000248222, ZNF595, AC005746.2, IL6R, HHATL-AS1,
CPNE3, CTSB, TBC1D13, ICAM4, ENSG00000234279, MT-RNR1, ENSG00000241754, TIMP1, GPR161, PABPC5-AS1, KCNG4, ENOX2, ENSG00000225727, SNORA78, SEL1L, LRRC20, NAGK, HNF4A, TSG101, MIR3649, C6orf141, LINC01465, CD46, RNVU1-28, MAP1LC3B2,
ENSG00000283515, ENSG00000255169, FEN1, ENSG00000269590, TMEM164, XPC, LRRC42, TMC1, ENSG00000232947, FAM237A, CNKSR3, PLP2, HYMAI, SPC25, VTI1A, XKR8, RASL12, TCHH, SMPD4BP, ENSG00000248651, EPM2A-DT, ENSG00000241621, AC132872.2, N4BP1, CORO1A,
DPH6-DT, BX539320.1, CGRRF1, PLAA, CYREN, ZP3P1, SMIM12, PARLP1, RAMP1, DORIP1, MAP3K10, SIGLEC5, USP6NL-AS1, RNU5E-1, RELL2, RNU1-67P, ENSG00000280340, MASTL, AL353708.3, RIC3, EXOC3L2, FRMD3-AS1, DFFA, FNDC10, PDLIM4,
GPLD1, MOB1A, DRC10, GTF2IRD1, AC128709.1, SUGT1P4-STRA6LP-CCDC180, SPRY1, TMC7, TAF6, MN1, PCBD1, UPP1, RNA5SP122, GGACT, AC245052.1, C1orf122, RPS3A, NRG2, CA11, AL445423.1, ENSG00000233037, GTSF1, ENSG00000253981, PARG, RPL34,
RUVBL2, HOXD4, ENSG00000273106, IPO9-AS1, ARID3C, ODF2, AP3D1, OR7E159P, ACAP2, TNFSF15, RN7SL479P, AC090607.4, STX18-AS1, MANEAL, FN3K, KGD4, CSTF3-DT, NTN3, AC004080.4, LINC02432, CDK11B, PHF13, TRUB2, ENSG00000255104, HEATR5B,
ARTN, THEMIS2, DPEP3, ENSG00000260669, DCTN6-DT, JADE2, SMURF2, ATN1, AC104123.1, ATXN1, ENSG00000229228, SACK1F, ENSG00000271335, SOX21, ENSG00000248160, FXYD6, HAL, CLVS2, FBXL19, SPOCD1, S100A6, AC021739.5, PTCD1, TBL1X, OR7E116P,
GTF3AP2, ZCCHC18, MICA, GABRA4, DYNLL2, ENSG00000261002, CDK7, RETREG3, L3HYPDH, TMPPE, PEX14, TARS2, RNU7-13P, ENSG00000228327, CLVS1, CANT1, AP001412.1, CYP4F8, ENSG00000233998, ZNF542P, HIF1A, FABP5, NUP58, NEK1, HORMAD1,
RC3H1, TOMM34, GOLGA4, LINC01347, C1QL2, RPS15A, ENSG00000250409, AXL, ENSG00000229436, ENSG00000283376, FNDC3B, FUT3, AC239803.1, UBE2A, SYS1, SYN2, DAB2IP, RNA5SP293, ENSG00000253823, PODXL, VPS50, NPSR1, RBSN, ENSG00000270024, RPL32P27,
MIR933, ENSG00000257408, LRRC15, YBEY, LPAR5, CLDN18, LPIN1, ARMC5, AP001107.2, VTRNA2-1, OBSCN, RUNX3, CUL5, GRHL2-DT, PLSCR1, RPS26, ZBTB9, PRRT2, GCNT2, CLCN3, NONO, TMEM147-AS1, RAB6B, RBM33-DT, LTF,
TXN2, ENSG00000283580, ENSG00000226523, CCDC97, DNM1P49, RPL21P37, AC015819.2, ZC3H12A, EFCAB14-AS1, ENSG00000272562, ENSG00000260624, ABHD17C, AC124069.1, ZNF672, ZBTB41, AC034102.6, GATB, UNCX, ENSG00000230021, MIR1915, SLC25A3P1, GPR162, MIR5787, JMJD8, LOC105372040,
RAB26, ADRB1, ENSG00000270780, FUT4, ENSG00000277830, LUC7L3, CBFA2T2, SDAD1P1, DSN1, TRIM4, GREB1L-AS1, MAGEE1, ENSG00000164053, ADIPOR2, MROH3P, LINC03143, SURF4, PIK3CD-AS1, ZNF133, ENSG00000258956, GUCY1A2, PLVAP, AL049777.1, SIAE, ASB10,
AC242426.3, STIM2, PIK3C2B, REELD1, IDH3G, TAF5LP1, XYLB, ENSG00000236790, ENSG00000258623, SSBP1, CDR2-DT, TGFBR3L, GABARAPL2, MALAT1, AL133304.2, ENSG00000245112, SACK1G, SHMT1, CA1, ATP2B4, PPP2R3B, SYNJ2, ENSG00000233352, ZNF354B, COX16,
MED13L, TMEM38B, POGLUT3, PSEN2, RN7SL559P, OR7C2, RNU6-226P, PRPF8, ATP2A3, TAF11, EMC1, AC133919.2, UPP2, MYADML2, ANKRD1, RC3H1-DT, LACTB2-AS1, PANK3, SSH1, C16orf95, ENSG00000167807, ENSG00000257545, AL354892.2, ENSG00000227009, FABP5P3,
PLXNC1, ENSG00000249838, CDK2AP2, FIS1, TCF7L2, RNU6-391P, POLE, MPZL3, MIR4519, ENSG00000227054, SIX6, NREP, RNASET2, PTPRU, KCNJ15, DHRS2, DNAJB14, NECAB2, SLIT3, MIEF2, ENSG00000261333, ZNF585B, BPHL, ARMC10, ENSG00000279011,
NETO2, PIGF, RPP40, NME5, SNORD27, RNU7-136P, AC010735.2, TCF7, NUP93-DT, ZNF75D, SLC26A2, MIR4540, H3C8, TEAD1, ARHGAP29, DNAAF9, PROCA1, C11orf58, TSEN54, MARCHF6-DT, DENND11, HEMGN, KCNH7, ENSG00000230731, CTSBP1,
ENSG00000226677, CSE1L-DT, GDF9, PRNT, PSMD11, MTLN, PTPRZ1, BMS1P4, SDCBP2, LOC100289037, TENT5C, PRRC2C, KRTAP21-1, SBSPON, IFNAR2, PACRG, LINC00383, ENSG00000258474, SCHIP1, ENSG00000256837, RPL34-DT, CRKL, TACO1, PSAT1, PGBD5,
PEAK3, FBXO30, IPO9, RNU1-6P, TUBGCP3, NAE1, HTR5A, FOXP4-AS1, KIF21B, DPP8, DSP-AS1, IQGAP2, ENSG00000279423, LYPLAL1, SORBS2-AS1, ID2-AS1, AC013565.3, TMEM167B-DT, ENSG00000230212, CAND1, USP5, NRROS, ARHGAP24, TRIM47, MIR193BHG,
LINC00973, RPL21P18, CSTF3, RRP1, AL360219.1, LOC105372738, F12, RNU5D-1, DAP-DT, LOC105378933, NBPF1, DUSP23, USP20, STK32A, ENSG00000266824, NFE4, COA6, MFHAS1, POLA2, RPS6KA3, SRPK2P1, ENSG00000283528, PRMT5, BCLAF1, UNKL,
FGD4, ENSG00000226389, ATG4B, ENSG00000223495, ENSG00000234478, NOL4L, AC018553.1, SLC6A15, GEMIN5, IARS2, TEX30, ETNK1, TRAV8-2, MON1B, RRM2, ENSG00000235319, ZNF335, PRAME-AS, SNX18, ADGRL3, RN7SL771P, ENSG00000270244, CEP162, CIRSR, NDE1,
SRSF6, PCAT7, SSX2IP, CADM4, LINC01140, SNTG2, AL031710.2, ENSG00000230661, ENSG00000225673, ENSG00000234262, SOS1, ANKRD19P, FAM25EP, SLC6A6, TAPT1-AS1, KDSR, UPF2, MYOZ3, ZNF818P, ENSG00000235763, RNF215, DNAJA3, ENSG00000093100, MIR3659HG, DNAJA4,
INTS6-AS1, TSPAN15, FAM89B, COXFA4P3, SH2D2A, IL13RA1, SMC1A, HRAS, SNORA73B, ENSG00000266296, NELFA, UCK2, APOBR, GTF2A1L, RTL8C, LOC124901186, ACTG2, BLOC1S5, HDAC4-AS1, ITGB1BP1, TGILR, NCKIPSD, SLC35B1, ENSG00000268750, IGFL2-AS1,
C9, CTDSP2, AC091544.5, AC092941.2, CXCL1, CARHSP1-DT, HEATR5A-DT, TRBV7-1, CAMTA1, SUV39H1, LRATD1, ENSG00000225170, ENSG00000272146, RTKN, DDAH1, AC019349.1, BSNDP4, ENSG00000276486, ANKRD63, PATL1-DT, AC091588.1, C2CD4B, GRAMD1C, ENSG00000260104, PLEKHA7,
LOC124904498, AC011731.1, RAB4A, SLC5A4-AS1, ALYREF, ADAM11, ENSG00000248101, WASHC2C, SLC35D1, SWT1, KLF8, LINC02757, ARID5A, RDM1, LIN7B, ENSG00000258101, IL6R-AS1, LINC01152, AL136361.1, ENSG00000279336, HSF1, TSTD3, LINC00640, PSMD10P3, MEX3B

Factor: RNF2 (ring finger protein 2)
